GO term: carboxylic acid biosynthetic process
Species: Saccharomyces cerevisiae S288C
Database: Gene Ontology annotations
Description: The chemical reactions and pathways resulting in the formation of carboxylic acids, any organic acid containing one or more carboxyl (-COOH) groups.
Identifier: GO:0046394
Synonyms: carboxylic acid anabolism; carboxylic acid biosynthesis; carboxylic acid formation; carboxylic acid synthesis
Parent terms: is a carboxylic acid metabolic process; is a small molecule biosynthetic process
Child terms with annotated genes: sulfur amino acid biosynthetic process (35); alanine biosynthetic process (1); uroporphyrinogen III biosynthetic process (1); serine family amino acid biosynthetic process (15); aromatic amino acid biosynthetic process (22); branched-chain amino acid biosynthetic process (13); dicarboxylic acid biosynthetic process (31); monocarboxylic acid biosynthetic process (43); proteinogenic amino acid biosynthetic process (106); non-proteinogenic amino acid biosynthetic process (20)
Aspect: biological process
Evidence codes: IEA electronic annotation

Genes annotated directly: involved in, IEA (7):
- ARG7 (glutamate N-acetyltransferase)
- ARG56 (bifunctional acetylglutamate kinase/N-acetyl-gamma-glutamyl-phosphate reductase)
- PHA2 (prephenate dehydratase PHA2)
- ALD3 (aldehyde dehydrogenase (NAD(+)) ALD3)
- ALD2 (aldehyde dehydrogenase (NAD(+)) ALD2)
- ALD6 (aldehyde dehydrogenase (NADP(+)) ALD6)
- ARO1 (pentafunctional protein ARO1p)

Further genes annotated to more specific terms (167):
PYC1, MET3, HIS2, MEU1, SER2, CPA2, FMS1, CPA1, HFA1, BIO4, HOM6, ELO1, MET10, ACC1, MET5, LYS21, ARG3, MET14, LIP5, SER3, ARO3, LYS20, ARO7, MET12, MET22,
HOM2, LEU9, ISA2, ELO3, ILV1, GDH3, CEM1, BAT2, ILV2, MCT1, PYC2, PAN6, MDE1, MET6, SHM2, LYS5, LYS4, ASN1, TMA17, THR4, TYR1, ARO9, GLT1, FOL1, ACP1,
IDH1, LEU4, CAR2, BIO2, FOL2, YHR033W, OLE1, SAM2, BNA3, STR3, PHS1, ECM31, GDH1, ILV3, FOL3, HIS3, HIS7, ETR1, AAT2, HEM4, ABZ1, STR2, LYS1, ACB1, AGX1,
ADI1, TRP2, ARG8, MGL2, PRO3, IDP2, IDH2, UTR4, BIO1, RPN11, GLN1, SHM1, PRO1, ARG1, BNA1, BIO3, HOM3, FAS1, DLD3, BAT1, MIS1, ASN2, MCY1, ISA1, MRI1,
ILV6, IDP1, MET13, BIO5, LYS12, THR1, AAN1, TRP5, SPE3, PRO2, SPE4, FAS2, EHT1, ARO8, LEU1, LYS9, IDP3, TRP1, BIO6, LYS2, MET7, BNA5, ALD4, GLY1, MET2,
HIS6, IFA38, HTD2, ALT1, MMF1, TRP3, HIS1, AAT1, LPD1, ARG2, SER33, ABZ2, TSC13, PAN5, TES1, ARO4, CYS4, ELO2, ORT1, HIS4, TRP4, HIS5, SAM1, ALD5, LEU2,
HSU1, EEB1, DFR1, SPE2, MET16, MET17, BNA4, PUT2, OAR1, RMA1, HMT1, ARG4, CYS3, TDA9, ARO2, SER1, ILV5
